Organism: Homo sapiens
Source: Harmonizome dataset DisGeNET Gene-Disease Associations
Set type: disease
Association: gene-disease associations curated from genetic association studies
Measurement: genetic association by data aggregation from genome-wide association and other genetic association studies

Genes (49):
- AZU1 (azurocidin 1)
- SPZ1 (spermatogenic leucine zipper 1)
- ADIPOQ (adiponectin, C1Q and collagen domain containing)
- IGFBP4 (insulin like growth factor binding protein 4)
- AGER (advanced glycosylation end-product specific receptor)
- AXL (AXL receptor tyrosine kinase)
- CYP2C19 (cytochrome P450 family 2 subfamily C member 19)
- P2RY12 (purinergic receptor P2Y12)
- ESM1 (endothelial cell specific molecule 1)
- SDC1 (syndecan 1)
- PTX3 (pentraxin 3)
- HMGB1 (high mobility group box 1)
- GAS6 (growth arrest specific 6)
- EPO (erythropoietin)
- HPSE (heparanase)
- MMP12 (matrix metallopeptidase 12)
- LGALS3 (galectin 3)
- MMP9 (matrix metallopeptidase 9)
- AGT (angiotensinogen)
- THBS1 (thrombospondin 1)
- CXCR4 (C-X-C motif chemokine receptor 4)
- DESI1 (desumoylating isopeptidase 1)
- CST3 (cystatin C)
- SLC35G1 (solute carrier family 35 member G1)
- GJA1 (gap junction protein alpha 1)
- NR3C2 (nuclear receptor subfamily 3 group C member 2)
- VPS51 (VPS51 subunit of GARP complex)
- ACE (angiotensin I converting enzyme)
- ANPEP (alanyl aminopeptidase, membrane)
- CRISP2 (cysteine rich secretory protein 2)
- CHI3L1 (chitinase 3 like 1)
- REN (renin)
- MPO (myeloperoxidase)
- CTSS (cathepsin S)
- PCSK9 (proprotein convertase subtilisin/kexin type 9)
- IL33R (interleukin 33 receptor)
- SERPINA5 (serpin family A member 5)
- IL1B (interleukin 1 beta)
- LDLR (low density lipoprotein receptor)
- S100A1 (S100 calcium binding protein A1)
- LCN2 (lipocalin 2)
- LPA (lipoprotein(a))
- PPIA (peptidylprolyl isomerase A)
- PRSS55 (serine protease 55)
- AGTR1 (angiotensin II receptor type 1)
- PLA2G7 (phospholipase A2 group VII)
- BTNL2 (butyrophilin like 2)
- VASP (vasodilator stimulated phosphoprotein)
- CRP (C-reactive protein)

Gene set: St-Segment Elevation Myocardial Infarction (Stemi)
Link: https://www.disgenet.org/browser/0/1/0/C4699152
